# PTPRC

Organism: Homo sapiens
Source: miEAA, NPInter mature

microRNAs (24):
hsa-miR-342-3p hsa-miR-365a-3p hsa-miR-577 hsa-miR-3133 hsa-miR-4282 hsa-miR-524-3p hsa-miR-4307 hsa-miR-329-3p hsa-miR-382-3p hsa-miR-362-3p hsa-miR-520d-3p hsa-miR-365b-3p hsa-miR-3185 hsa-miR-3163 hsa-miR-186-3p hsa-miR-513a-3p hsa-miR-377-3p hsa-miR-330-3p hsa-miR-3065-3p hsa-miR-590-3p hsa-miR-335-3p hsa-miR-4311 hsa-miR-603 hsa-miR-3143
